Organism: Homo sapiens
Source: miEAA, GO Annotations indirect mature

microRNAs (454):
hsa-let-7b-5p, hsa-let-7c-3p, hsa-let-7e-5p, hsa-let-7f-5p, hsa-miR-1-3p, hsa-miR-100-5p, hsa-miR-103a-3p, hsa-miR-106a-3p, hsa-miR-106b-3p, hsa-miR-106b-5p, hsa-miR-107, hsa-miR-1179, hsa-miR-122-5p, hsa-miR-1224-3p, hsa-miR-1225-3p, hsa-miR-1226-3p, hsa-miR-1228-5p, hsa-miR-1229-3p, hsa-miR-1233-3p, hsa-miR-124-3p, hsa-miR-1246, hsa-miR-1247-3p, hsa-miR-1248, hsa-miR-1251-5p, hsa-miR-125a-3p,
hsa-miR-125b-2-3p, hsa-miR-1260b, hsa-miR-1266-3p, hsa-miR-1267, hsa-miR-1273h-5p, hsa-miR-1277-5p, hsa-miR-1285-3p, hsa-miR-129-5p, hsa-miR-1290, hsa-miR-1291, hsa-miR-1296-5p, hsa-miR-1301-3p, hsa-miR-130a-3p, hsa-miR-130b-3p, hsa-miR-1323, hsa-miR-133a-5p, hsa-miR-134-5p, hsa-miR-138-5p, hsa-miR-139-3p, hsa-miR-140-3p, hsa-miR-145-5p, hsa-miR-146b-3p, hsa-miR-147a, hsa-miR-149-3p, hsa-miR-149-5p,
hsa-miR-1538, hsa-miR-1539, hsa-miR-155-5p, hsa-miR-15a-5p, hsa-miR-15b-5p, hsa-miR-16-5p, hsa-miR-17-5p, hsa-miR-181a-3p, hsa-miR-181d-5p, hsa-miR-1827, hsa-miR-183-3p, hsa-miR-183-5p, hsa-miR-186-5p, hsa-miR-18a-3p, hsa-miR-190a-3p, hsa-miR-191-5p, hsa-miR-1910-3p, hsa-miR-1910-5p, hsa-miR-193a-3p, hsa-miR-193b-3p, hsa-miR-194-5p, hsa-miR-195-5p, hsa-miR-196a-3p, hsa-miR-197-3p, hsa-miR-1976,
hsa-miR-19b-3p, hsa-miR-203b-3p, hsa-miR-204-5p, hsa-miR-206, hsa-miR-20a-5p, hsa-miR-20b-5p, hsa-miR-211-5p, hsa-miR-2113, hsa-miR-2115-3p, hsa-miR-212-5p, hsa-miR-218-5p, hsa-miR-219a-2-3p, hsa-miR-219b-3p, hsa-miR-22-3p, hsa-miR-22-5p, hsa-miR-221-3p, hsa-miR-221-5p, hsa-miR-223-5p, hsa-miR-2277-5p, hsa-miR-23a-3p, hsa-miR-24-3p, hsa-miR-2467-3p, hsa-miR-25-3p, hsa-miR-26a-5p, hsa-miR-26b-5p,
hsa-miR-27a-3p, hsa-miR-27b-3p, hsa-miR-28-3p, hsa-miR-2909, hsa-miR-29a-3p, hsa-miR-29b-1-5p, hsa-miR-29b-2-5p, hsa-miR-29b-3p, hsa-miR-29c-3p, hsa-miR-301a-3p, hsa-miR-301b-3p, hsa-miR-302a-5p, hsa-miR-302b-5p, hsa-miR-302d-5p, hsa-miR-3064-5p, hsa-miR-30a-5p, hsa-miR-30b-3p, hsa-miR-30b-5p, hsa-miR-30c-5p, hsa-miR-30d-5p, hsa-miR-30e-5p, hsa-miR-31-5p, hsa-miR-3118, hsa-miR-3120-5p, hsa-miR-3135b,
hsa-miR-3137, hsa-miR-3149, hsa-miR-3156-5p, hsa-miR-3158-3p, hsa-miR-3160-3p, hsa-miR-3164, hsa-miR-3167, hsa-miR-3169, hsa-miR-3173-5p, hsa-miR-3175, hsa-miR-3183, hsa-miR-3185, hsa-miR-3187-5p, hsa-miR-3188, hsa-miR-3191-5p, hsa-miR-3192-5p, hsa-miR-323a-3p, hsa-miR-324-5p, hsa-miR-326, hsa-miR-329-3p, hsa-miR-330-5p, hsa-miR-331-3p, hsa-miR-339-5p, hsa-miR-33a-3p, hsa-miR-340-5p,
hsa-miR-342-3p, hsa-miR-346, hsa-miR-3529-3p, hsa-miR-361-5p, hsa-miR-3612, hsa-miR-3613-3p, hsa-miR-3613-5p, hsa-miR-3615, hsa-miR-362-3p, hsa-miR-3652, hsa-miR-3664-5p, hsa-miR-3666, hsa-miR-367-5p, hsa-miR-3674, hsa-miR-3689a-3p, hsa-miR-3689a-5p, hsa-miR-3689b-3p, hsa-miR-3689b-5p, hsa-miR-3689c, hsa-miR-3689e, hsa-miR-3689f, hsa-miR-3692-3p, hsa-miR-370-3p, hsa-miR-371b-3p, hsa-miR-374a-3p,
hsa-miR-377-5p, hsa-miR-378a-5p, hsa-miR-3929, hsa-miR-3934-5p, hsa-miR-3940-3p, hsa-miR-3941, hsa-miR-410-3p, hsa-miR-412-3p, hsa-miR-421, hsa-miR-424-5p, hsa-miR-4252, hsa-miR-4257, hsa-miR-4279, hsa-miR-4284, hsa-miR-4295, hsa-miR-4305, hsa-miR-4330, hsa-miR-4430, hsa-miR-4433a-3p, hsa-miR-4444, hsa-miR-4446-3p, hsa-miR-4446-5p, hsa-miR-4452, hsa-miR-4457, hsa-miR-4477a,
hsa-miR-4477b, hsa-miR-4478, hsa-miR-4479, hsa-miR-4484, hsa-miR-4487, hsa-miR-4501, hsa-miR-4517, hsa-miR-4522, hsa-miR-4524a-5p, hsa-miR-4524b-3p, hsa-miR-4524b-5p, hsa-miR-4539, hsa-miR-454-3p, hsa-miR-455-3p, hsa-miR-4635, hsa-miR-4637, hsa-miR-4639-3p, hsa-miR-4641, hsa-miR-4643, hsa-miR-4649-3p, hsa-miR-466, hsa-miR-4680-5p, hsa-miR-4682, hsa-miR-4683, hsa-miR-4706,
hsa-miR-4709-3p, hsa-miR-4715-3p, hsa-miR-4719, hsa-miR-4722-3p, hsa-miR-4722-5p, hsa-miR-4723-3p, hsa-miR-4724-5p, hsa-miR-4728-5p, hsa-miR-4733-3p, hsa-miR-4745-3p, hsa-miR-4747-3p, hsa-miR-4749-5p, hsa-miR-4755-5p, hsa-miR-4757-3p, hsa-miR-4762-5p, hsa-miR-4768-3p, hsa-miR-4769-3p, hsa-miR-4778-3p, hsa-miR-4786-3p, hsa-miR-4789-3p, hsa-miR-4793-3p, hsa-miR-4794, hsa-miR-484, hsa-miR-485-5p, hsa-miR-490-3p,
hsa-miR-490-5p, hsa-miR-496, hsa-miR-497-5p, hsa-miR-4999-3p, hsa-miR-5006-3p, hsa-miR-5008-3p, hsa-miR-5011-5p, hsa-miR-503-5p, hsa-miR-504-3p, hsa-miR-505-3p, hsa-miR-508-5p, hsa-miR-5088-3p, hsa-miR-5088-5p, hsa-miR-5089-5p, hsa-miR-5091, hsa-miR-5092, hsa-miR-511-3p, hsa-miR-513b-5p, hsa-miR-517-5p, hsa-miR-5189-5p, hsa-miR-518c-5p, hsa-miR-518d-5p, hsa-miR-518e-5p, hsa-miR-518f-5p, hsa-miR-5197-5p,
hsa-miR-519a-5p, hsa-miR-519b-5p, hsa-miR-519c-5p, hsa-miR-519d-3p, hsa-miR-520c-5p, hsa-miR-520g-5p, hsa-miR-522-5p, hsa-miR-523-5p, hsa-miR-526a-5p, hsa-miR-539-5p, hsa-miR-541-3p, hsa-miR-542-3p, hsa-miR-548a-3p, hsa-miR-548aa, hsa-miR-548ac, hsa-miR-548an, hsa-miR-548ap-3p, hsa-miR-548ar-3p, hsa-miR-548as-3p, hsa-miR-548at-3p, hsa-miR-548ay-3p, hsa-miR-548az-3p, hsa-miR-548bb-3p, hsa-miR-548c-3p, hsa-miR-548d-3p,
hsa-miR-548e-3p, hsa-miR-548e-5p, hsa-miR-548f-3p, hsa-miR-548h-3p, hsa-miR-548m, hsa-miR-548o-3p, hsa-miR-548t-3p, hsa-miR-548z, hsa-miR-551b-5p, hsa-miR-552-5p, hsa-miR-554, hsa-miR-558, hsa-miR-5582-3p, hsa-miR-5585-3p, hsa-miR-5585-5p, hsa-miR-5590-5p, hsa-miR-5682, hsa-miR-5692a, hsa-miR-5693, hsa-miR-570-3p, hsa-miR-572, hsa-miR-577, hsa-miR-580-3p, hsa-miR-585-5p, hsa-miR-590-3p,
hsa-miR-593-5p, hsa-miR-603, hsa-miR-6086, hsa-miR-610, hsa-miR-612, hsa-miR-6128, hsa-miR-613, hsa-miR-6131, hsa-miR-6134, hsa-miR-615-3p, hsa-miR-619-5p, hsa-miR-623, hsa-miR-636, hsa-miR-646, hsa-miR-647, hsa-miR-649, hsa-miR-6499-3p, hsa-miR-650, hsa-miR-6504-5p, hsa-miR-6505-5p, hsa-miR-6506-3p, hsa-miR-6506-5p, hsa-miR-651-3p, hsa-miR-6510-3p, hsa-miR-6511a-5p,
hsa-miR-6512-3p, hsa-miR-6516-5p, hsa-miR-652-3p, hsa-miR-654-5p, hsa-miR-660-5p, hsa-miR-661, hsa-miR-664a-5p, hsa-miR-665, hsa-miR-668-3p, hsa-miR-670-5p, hsa-miR-6720-5p, hsa-miR-6727-3p, hsa-miR-6737-3p, hsa-miR-6742-3p, hsa-miR-6746-5p, hsa-miR-6752-3p, hsa-miR-6754-3p, hsa-miR-6764-3p, hsa-miR-6768-3p, hsa-miR-6769b-3p, hsa-miR-6773-3p, hsa-miR-6775-3p, hsa-miR-6776-3p, hsa-miR-6776-5p, hsa-miR-6777-5p,
hsa-miR-6779-5p, hsa-miR-6780a-5p, hsa-miR-6785-3p, hsa-miR-6785-5p, hsa-miR-6790-3p, hsa-miR-6799-3p, hsa-miR-6799-5p, hsa-miR-6808-5p, hsa-miR-6813-3p, hsa-miR-6817-5p, hsa-miR-6818-5p, hsa-miR-6820-3p, hsa-miR-6821-3p, hsa-miR-6822-3p, hsa-miR-6824-3p, hsa-miR-6832-3p, hsa-miR-6835-3p, hsa-miR-6837-3p, hsa-miR-6838-5p, hsa-miR-6840-3p, hsa-miR-6842-3p, hsa-miR-6844, hsa-miR-6845-3p, hsa-miR-6849-3p, hsa-miR-6860,
hsa-miR-6863, hsa-miR-6867-5p, hsa-miR-6868-5p, hsa-miR-6871-3p, hsa-miR-6880-3p, hsa-miR-6883-5p, hsa-miR-6884-5p, hsa-miR-6886-3p, hsa-miR-6888-3p, hsa-miR-6888-5p, hsa-miR-6889-5p, hsa-miR-6893-3p, hsa-miR-6893-5p, hsa-miR-7-1-3p, hsa-miR-708-3p, hsa-miR-7106-5p, hsa-miR-7111-3p, hsa-miR-7157-3p, hsa-miR-7158-3p, hsa-miR-7160-5p, hsa-miR-7162-3p, hsa-miR-760, hsa-miR-764, hsa-miR-766-3p, hsa-miR-767-5p,
hsa-miR-769-5p, hsa-miR-7703, hsa-miR-7843-3p, hsa-miR-7851-3p, hsa-miR-7854-3p, hsa-miR-7856-5p, hsa-miR-7976, hsa-miR-8057, hsa-miR-8066, hsa-miR-8068, hsa-miR-8070, hsa-miR-8073, hsa-miR-8077, hsa-miR-8485, hsa-miR-874-3p, hsa-miR-876-5p, hsa-miR-877-3p, hsa-miR-92a-3p, hsa-miR-92b-3p, hsa-miR-93-3p, hsa-miR-93-5p, hsa-miR-933, hsa-miR-938, hsa-miR-939-3p, hsa-miR-940,
hsa-miR-942-5p, hsa-miR-944, hsa-miR-96-5p, hsa-miR-99a-5p

microRNA set: G-rich strand telomeric DNA binding (GO:0098505)
